GO0005537 mannose binding
Homo sapiens, miEAA, miRWalk GO mature

microRNAs (20):
- hsa-miR-124-3p
- hsa-miR-1271-5p
- hsa-miR-128-3p
- hsa-miR-149-5p
- hsa-miR-155-5p
- hsa-miR-16-5p
- hsa-miR-18a-3p
- hsa-miR-18b-5p
- hsa-miR-192-5p
- hsa-miR-204-5p
- hsa-miR-215-5p
- hsa-miR-26b-5p
- hsa-miR-328-3p
- hsa-miR-335-5p
- hsa-miR-361-5p
- hsa-miR-423-3p
- hsa-miR-484
- hsa-miR-657
- hsa-miR-9-5p
- hsa-miR-92a-3p
